Organism: Homo sapiens
Source: ChEA3 tissue library, liver
Content: genes co-expressed with the factor in samples of this tissue

Co-expressed genes (300):
TUBA3GP SLC7A4 CDX1 HPCAL4 SERPINE3 FRZB EGFL6 CPA2 COL11A1 SLPI CILP COL8A2 EVX2 CRABP1 ATP4B HOXD13 SOSTDC1 ISL1 VN1R76P UPK2 OR8S1 COL3A1 KCNK12 RSPO2 COL21A1
BNIP5 PDZRN3 TMEM151A PLTP CRISPLD2 BTNL3 MMP23B MC3R SMTNL2 LRRN4 LRATD1 SFTPD GCG OLFML3 MEST COL15A1 NAP1L3 MATN2 SLC5A12 CPZ FBLN1 CYMP ANGPTL7 ZNF536 LMCD1
TMEM98 MAB21L1 RFLNA PLD3 TRPM6 MALRD1 USP11 GATA6 SLC26A2 PDPN DNASE1 PCDHB2 PLB1 SLIT3 GSTM3 HOXD12 PRSS35 PRKG2 DNAJC19P8 TFAP2B RPL31P53 LRRC38 GALNT13 SPON2 CCND2
CCDC184 C1QL2 ARSI CILP2 NPNT MMP16 HS6ST3 PITX1 MORF4L2 PLAGL2 ADAM33 MAGED2 DKK2 RGS9BP CREB3L1 VPS35 HAND2 MFAP2 RP1-232L24.5 HSPB7 CRYGEP CCNG2 TMEM132C ITM2C KLHL1
NDNF ARHGAP28 FBLN5 SPON1 SPARC CIB2 ROR2 GPRC6A B3GNT9 RYR3 OCA2 TUBA3D CNTN5 BMP3 MFAP4 PRDM6 KERA RP11-651K21.1 MELTF RP11-112L18.1 ADGRL3 CHGA SMOC2 SCUBE3 WNT2
DMWD MAGED4 TRBV24OR9-2 RPP25 TAC3 RBBP8NL COL14A1 EZR CBLIF MAGEL2 CCDC8 OGFRL1 ATP4A APLP1 P2RX6 CDKN1C EFNB2 RP3-425C14.7 KCNJ13 KB-1247B1.1 CA8 FBN2 SLC39A10 BSG NDP
RBBP7 MUC17 FAM171A2 ARID3A FEV OLFM3 KCNE4 EYA1 PTCH1 POMGNT2 PPP1CB PGAP6 GATA5 TCEAL1 RIMS4 LRRC19 ARID5B HOXD10 TUSC3 OR8D4 TSPYL3 MTND6P10 MTCH1 GLS P3H4
SMARCD3 EPHA6 CNN3 SPRR2F SLC49A4 ASIC2 HOXD11 RASD2 COLEC12 PLAGL1 HOXA13 RAB3D SMAD7 SLC26A7 OPRK1 EPCIP DVL2 GPR161 GUCY2C SARAF CTSV LRRC1 PJA1 LDOC1 FBXO2
THBD WASF1P1 BRINP3 ITPKC SI SEMA3A RP1-272E8.2 OTULINL CDR1 PDCD4 AMIGO2 GTF2IRD1 TUBA3E GNAS FOSL2 SEMA3D LRCH2 KDR GCNT1 CDK16 ARHGAP44 ATP1B3 INSM1 SMARCC2 GXYLT2
TRIM32 SFXN3 AC003002.6 PAPSS1 TENM3 LUM CA11 SERAC1 MSX2 KLF5 METTL9 RPL7P29 CSF2RA CACHD1 HTR1E SYT14 CDX2 ITPR1 CLDN4 GNPDA1 CDH11 PCDHGB6 WNT6 RP11-93O17.2 CHPF
SLITRK4 ZNF320 ZNF280B EHD2 PPIL6 FZD2 DPP7 G6PC3 SEMA3C RP11-358L22.2 TRIML2 NSG1 ZNF66 RP11-43P5.1 LAPTM4B CDK4 KAZALD1 RP5-994D16.11 KCNG1 HIF3A PCNX2 CACNA1A HMGN1P14 NKAIN3 CUX1
PIGX CELF5 VWA2 DCLRE1C FGF18 TMEM144 PARD6B CDKL1 BNC2 PPIC COL16A1 SCRG1 PCDHA10 KHDC1 CD164 RP11-820K3.2 EPHB3 ZC2HC1A NXN BCRP7 ADRB1 RCN2 FAM110D PDE8B P3H1

Transcription factor: OSR2 (odd-skipped related transciption factor 2)
